# protein localization to ciliary inversin compartment

Organism: Homo sapiens
Source: Gene Ontology annotations
Aspect: biological process
Evidence codes: IBA biological aspect of ancestor

A process in which a protein is transported to, or maintained in, a location within a ciliary inversin compartment.

Genes annotated directly (1):
- INVS (inversin): involved in, IBA

Identifier: GO:1904108
Synonyms: protein localisation in ciliary inversin compartment; protein localisation to ciliary inversin compartment; protein localization in ciliary inversin compartment
Parent terms: is a protein localization to cilium
